Organism: Caenorhabditis elegans
Source: WormBase development annotations

Genes expressed at this stage: WBPaper00040986 (56):
alr-1, ama-1, attf-4, C25D7.10, C50F7.5, cdc-5L, ceh-16, ceh-21, ceh-41, ceh-43, ceh-6, cep-1, cnd-1, dhhc-10, die-1, dsl-1, egl-27, egl-5, elt-1, elt-6, eor-1, F21D5.9, fkh-4, gadr-1, ges-1,
glp-1, lin-26, lin-39, lsy-27, mab-5, madf-10, mnm-2, moe-3, myrf-2, nfyb-1, nhr-171, nhr-23, nhr-25, nhr-49, nhr-68, nhr-69, pal-1, pgp-3, pha-4, R144.3, rad-54.L2, rbm-26, saeg-2, sdz-28, sup-37,
swsn-7, tbx-8, tps-2, ttx-3, unc-130, zip-8

Life stage: 379 min post first-cleavage Ce
The time period encompassing the 379th minute post first cleavage at 20 Centigrade with respect to Sulston's lineage tree.
Identifier: WBls:0000490
Parent terms: is a occurrent; is a C. elegans life stage occurring during bean embryo; part of bean embryo Ce
